Hevea brasiliensis: curated Gene Ontology annotations
Source: UniProt-GOA
Evidence codes: EXP inferred from experiment; IDA direct assay; NAS non-traceable author statement

cytoplasm (cellular component, GO:0005737)
- SRPP (Small rubber particle protein): located in, EXP PMID:24036080
- P15252 (Rubber elongation factor protein): located in, EXP PMID:24036080

chitin catabolic process (biological process, GO:0006032)
- P23472 (Hevamine-A): involved in, IDA PMID:7495789

defense response (biological process, GO:0006952)
- Q7Y1X1 (Esterase): involved in, NAS PMID:15024009

defense response to fungus (biological process, GO:0050832)
- CHI-L1 (Inactive chitinase-like protein 1): involved in, IDA PMID:25104038
- CHI-L2 (Inactive chitinase-like protein 2): involved in, IDA PMID:25104038

IgE binding (molecular function, GO:0019863)
- Q7Y1X1: enables, IDA PMID:15024009

chitin binding (molecular function, GO:0008061)
- CHI-L1: enables, IDA PMID:25104038
- CHI-L2: enables, IDA PMID:25104038

chitinase activity (molecular function, GO:0004568)
- CHI-L1: NOT enables, IDA PMID:25104038
- CHI-L2: NOT enables, IDA PMID:25104038
- P23472: enables, IDA PMID:7495789

glucan endo-1,3-beta-D-glucosidase activity (molecular function, GO:0042973)
- HGN1 (Glucan endo-1,3-beta-glucosidase, basic vacuolar isoform): enables, IDA PMID:25700348

hydrolase activity, acting on ester bonds (molecular function, GO:0016788)
- Q7Y1X1: enables, IDA PMID:15024009

protein kinase activity (molecular function, GO:0004672)
- CDPK1 (non-specific serine/threonine protein kinase): enables, IDA PMID:21071842

serine-type endopeptidase inhibitor activity (molecular function, GO:0004867)
- PI1 (Protease inhibitor HPI): enables, IDA PMID:16438995
